GO term: phosphatidylinositol N-acetylglucosaminyltransferase activity
Species: Caenorhabditis elegans
Database: Gene Ontology annotations
Description: Catalysis of the reaction: UDP-N-acetyl-D-glucosamine + phosphatidylinositol = UDP + N-acetyl-D-glucosaminylphosphatidylinositol.
Identifier: GO:0017176
Parent terms: is a acetylglucosaminyltransferase activity
Aspect: molecular function
Evidence codes: IBA biological aspect of ancestor; IEA electronic annotation

Genes annotated directly (1):
- piga-1 (PIGA GPI anchor biosynthesis domain-containing protein): enables, IEA; IBA
